# fatigue syndrome, chronic; fatigue syndrome; postviral

Organism: Homo sapiens
Source: Harmonizome dataset GAD Gene-Disease Associations
Set type: disease
Association: gene-disease associations curated from genetic association studies
Measurement: genetic association by data aggregation from genome-wide association and other genetic association studies

disease cluster belonging to disease group unknown (Genetic Association Database)

Genes (10):
- CRHR1 (corticotropin releasing hormone receptor 1)
- CRHR2 (corticotropin releasing hormone receptor 2)
- MAOB (monoamine oxidase B)
- COMT (catechol-O-methyltransferase)
- NR3C1 (nuclear receptor subfamily 3 group C member 1)
- TPH2 (tryptophan hydroxylase 2)
- POMC (proopiomelanocortin)
- MAOA (monoamine oxidase A)
- TH (tyrosine hydroxylase)
- SLC6A4 (solute carrier family 6 member 4)
